Curated Gene Ontology annotations of one organism
Evidence codes: ISS sequence or structural similarity

periplasmic space (cellular component, GO:0042597)
- tolB (Protein TolB homolog): located in, ISS

Organism: Chlorobium chlorochromatii CaD3
